microRNA set: rDNA binding (GO:0000182)
Species: Homo sapiens
Database: miEAA, GO Annotations indirect mature

microRNAs (89):
- hsa-miR-627-3p
- hsa-let-7b-5p
- hsa-miR-6833-3p
- hsa-miR-24-2-5p
- hsa-miR-3908
- hsa-miR-548c-3p
- hsa-miR-383-3p
- hsa-miR-522-3p
- hsa-miR-23b-3p
- hsa-miR-548av-3p
- hsa-miR-587
- hsa-miR-7157-5p
- hsa-miR-335-5p
- hsa-miR-30a-5p
- hsa-miR-186-5p
- hsa-miR-3920
- hsa-miR-634
- hsa-miR-155-5p
- hsa-miR-3663-5p
- hsa-miR-216b-3p
- hsa-miR-6892-5p
- hsa-miR-449b-3p
- hsa-miR-6861-5p
- hsa-miR-670-5p
- hsa-miR-548az-5p
- hsa-miR-483-3p
- hsa-miR-100-5p
- hsa-miR-492
- hsa-miR-4310
- hsa-miR-17-5p
- hsa-miR-124-3p
- hsa-miR-2681-5p
- hsa-miR-6809-3p
- hsa-miR-4261
- hsa-miR-668-3p
- hsa-miR-6891-3p
- hsa-miR-4314
- hsa-miR-548n
- hsa-miR-5579-5p
- hsa-miR-150-3p
- hsa-miR-5011-3p
- hsa-miR-107
- hsa-miR-4704-3p
- hsa-miR-942-3p
- hsa-miR-484
- hsa-miR-370-3p
- hsa-miR-4252
- hsa-miR-125b-5p
- hsa-miR-4676-5p
- hsa-miR-4768-5p
- hsa-miR-302d-5p
- hsa-miR-103a-3p
- hsa-miR-6776-5p
- hsa-miR-4732-3p
- hsa-miR-548t-5p
- hsa-miR-4468
- hsa-miR-875-3p
- hsa-miR-615-3p
- hsa-miR-6858-3p
- hsa-miR-320a-3p
- hsa-miR-580-5p
- hsa-miR-19a-3p
- hsa-miR-548g-3p
- hsa-miR-181a-5p
- hsa-miR-224-3p
- hsa-miR-4662a-5p
- hsa-miR-24-1-5p
- hsa-miR-520f-5p
- hsa-miR-26b-5p
- hsa-miR-15a-5p
- hsa-miR-6757-3p
- hsa-miR-203a-3p
- hsa-miR-6893-3p
- hsa-miR-6768-5p
- hsa-miR-345-3p
- hsa-miR-1225-5p
- hsa-miR-575
- hsa-miR-125a-5p
- hsa-miR-302b-5p
- hsa-miR-4672
- hsa-miR-548at-5p
- hsa-miR-29a-5p
- hsa-miR-4684-5p
- hsa-miR-7852-3p
- hsa-miR-646
- hsa-miR-148b-3p
- hsa-miR-4319
- hsa-miR-6072
- hsa-miR-19b-3p
